Organism: Macaca mulatta
Source: Gene Ontology annotations
Aspect: biological process
Evidence codes: IBA biological aspect of ancestor; IEA electronic annotation

Genes annotated directly (3):
- MAEL (maelstrom spermatogenic transposon silencer): involved in, IBA
- TEX14 (testis expressed 14, intercellular bridge forming factor): involved in, IBA; IEA
- TEX15 (testis expressed 15, meiosis and synapsis associated): involved in, IBA; IEA

Genes annotated directly: involved in, IEA (13):
ASZ1 BRDT FIGNL1 HSF5 KCTD19 MEIOB RBM46 TAF1L TDRD9 TDRKH TESMIN UBR2 ZNF541

Further genes annotated to more specific terms (12):
A0A1D5RJ78, BRCA2, DNMT3L, FOXJ3, HSF2BP, ING2, M1AP, MEIOC, RPL10L, SHCBP1L, SLC25A31, TEX11

GO term: male meiotic nuclear division
A cell cycle process by which the cell nucleus divides as part of a meiotic cell cycle in the male germline.
Identifier: GO:0007140
Parent terms: is a meiotic nuclear division; part of male gamete generation
Child terms with annotated genes: male meiosis chromosome segregation (3); male meiosis cytokinesis (1); male meiosis I (11)
